Disease: Eiken syndrome
Species: Xenopus tropicalis
Database: Alliance of Genome Resources disease annotations
Description: A bone development disease characterized by severely delayed ossification primarily of the epiphyses, pelvis, hands, and feet and abnormal bone modeling of the hands and feet that has material basis in homozygous or compound heterozygous mutation in the PTHR1 gene on chromosome 3p21.31.
Identifier: DOID:0111732
Synonyms: bone modeling defect of hands and feet; Eiken skeletal dysplasia
Parent terms: is a autosomal recessive disease; is a osteochondrodysplasia; is a Congenital Foot Deformities; is a Congenital Hand Deformities
Evidence codes: IEA electronic annotation

Associated genes (1):
- pth1r (parathyroid hormone 1 receptor): implicated via orthology, IEA based on PTH1R (Hsa)
